Phenotype: abnormal lateral corticospinal tract morphology
Species: Mus musculus
Database: Mouse Genome Informatics, Mammalian Phenotype annotations of single-gene genotypes
Description: any structural anomaly of the large bundle of corticospinal motor fibers that cross the midline at the pyramidal decussation and descend in the dorsal half of the lateral funiculus; the lateral corticospinal tract controls movement of contralateral limbs
Identifier: MP:0009683
Synonyms: abnormal crossed pyramidal tract morphology; abnormal lateral cerebrospinal fasciculus morphology; abnormal lateral pyramidal tract morphology
Parent terms: is a abnormal nervous system tract morphology

Genes whose perturbation gives this phenotype (1):
- Ank2 (ankyrin 2, brain): Ank2<tm1Bnt>/Ank2<tm1Bnt> PMID:9832558
